PTPN5 (Homo sapiens): relations recorded in curated interaction databases

PTPN5 interacts with AGPAT1 (HPRD) [PMID 15174051]; ALG1 (BioGRID) [PMID 27432908]; ANKRD20A1 (BioGRID) [PMID 33961781]; APOA1 (IntAct/BioGRID/HPRD) [PMID 15174051]; APOC1 (HPRD) [PMID 15174051]; APOC3 (HPRD) [PMID 15174051]; ARL1 (BioGRID) [PMID 27432908]; ATP5F1B (IntAct/BioGRID) [PMID 28330616, 28675297]; ATP5F1C (IntAct/BioGRID) [PMID 28330616]; ATP5MC1 (BioGRID) [PMID 33961781]; ATP5PB (IntAct/BioGRID) [PMID 28330616, 28675297]; ATP5PD (IntAct/BioGRID) [PMID 27880917, 28675297]; ATP5PO (IntAct/BioGRID) [PMID 27432908, 28330616, 28675297]; ATXN7L3B (BioGRID) [PMID 27432908]; AURKA (BioGRID) [PMID 27432908]; BZW1 (BioGRID) [PMID 27432908]; C1QA (HPRD) [PMID 15174051]; C1QC (HPRD) [PMID 15174051]; CCNQ (IntAct/BioGRID) [PMID 21988832]; CDKN3 (IntAct/BioGRID) [PMID 28330616]; CERS2 (IntAct/BioGRID) [PMID 28330616]; CLEC4G (IntAct/BioGRID) [PMID 32296183]; CLU (HPRD) [PMID 15174051]; CNMD (HPRD) [PMID 15174051]; CP (HPRD) [PMID 15174051].
PTPN5 interacts with CTSL (HPRD) [PMID 15174051]; CUL5 (IntAct/BioGRID) [PMID 21988832]; CXCL9 (IntAct/BioGRID) [PMID 25416956]; CYB561D2 (IntAct/BioGRID) [PMID 32296183]; DCAKD (IntAct/BioGRID) [PMID 27880917]; DDX39A (BioGRID) [PMID 32393512]; DGKE (BioGRID) [PMID 27432908]; DHCR24 (BioGRID) [PMID 27432908]; DHCR7 (BioGRID) [PMID 27432908]; DLG4 (BioGRID) [PMID 27457929]; DNTT (HPRD) [PMID 15174051]; DUSP15 (IntAct/BioGRID) [PMID 28330616]; ENTPD3 (IntAct/BioGRID) [PMID 32296183]; FAF2 (BioGRID) [PMID 27432908, 28675297]; FAM83C (HPRD) [PMID 15174051]; FGA (HPRD) [PMID 15174051]; FN1 (HPRD) [PMID 15174051]; FYN (BioGRID/HPRD) [PMID 11983687]; GHITM (BioGRID) [PMID 28675297, 33961781]; HACD3 (BioGRID) [PMID 28675297]; HLA-A (IntAct/BioGRID) [PMID 27880917]; IGKC (HPRD) [PMID 15174051]; KRT1 (HPRD) [PMID 15174051]; KRT16 (HPRD) [PMID 15174051]; KRT9 (HPRD) [PMID 15174051].
PTPN5 interacts with MACF1 (HPRD) [PMID 15174051]; MAPK1 (IntAct/BioGRID/HPRD) [PMID 9857190, 27880917, 28330616, 28675297, 33961781]; MAPK11 (BioGRID) [PMID 28675297]; MAPK14 (BioGRID) [PMID 27432908, 28675297, 33961781]; MAPK1IP1L (BioGRID) [PMID 27432908]; MAPK3 (IntAct/BioGRID/HPRD) [PMID 9857190, 27880917, 28330616, 28675297, 33961781]; MAPKAPK3 (BioGRID) [PMID 27432908]; MAPT (IntAct) [PMID 35063084]; MARCHF5 (IntAct/BioGRID) [PMID 32296183]; MEF2A (BioGRID) [PMID 33961781]; MOB1A (IntAct/BioGRID) [PMID 27880917, 28675297]; MOCOS (HPRD) [PMID 15174051]; MOSPD2 (IntAct/BioGRID) [PMID 27880917]; MTCH2 (BioGRID) [PMID 27432908]; NFKBIL1 (BioGRID) [PMID 33961781]; NLRP1 (HPRD) [PMID 15174051]; PDE4B (HPRD) [PMID 15174051]; PGRMC1 (IntAct/BioGRID) [PMID 28330616]; POLR3G (HPRD) [PMID 15174051]; POMGNT1 (IntAct/BioGRID) [PMID 28330616]; PPP2R2D (IntAct/BioGRID) [PMID 28330616]; PRKN (BioGRID) [PMID 25583483]; QDPR (HPRD) [PMID 15174051]; RABEPK (HPRD) [PMID 15174051]; REEP4 (BioGRID) [PMID 33961781].
PTPN5 interacts with RHOT2 (IntAct/BioGRID) [PMID 28330616]; RPN1 (IntAct/BioGRID) [PMID 28330616]; RPN2 (IntAct/BioGRID) [PMID 28330616]; RPS27A (BioGRID) [PMID 27432908]; RTN4 (IntAct/BioGRID) [PMID 28330616, 28675297]; SAFB2 (HPRD) [PMID 15174051]; SEC61A1 (BioGRID) [PMID 27432908]; SEC61A2 (IntAct/BioGRID) [PMID 27432908, 28330616]; SERTAD3 (HPRD) [PMID 15174051]; SETX (HPRD) [PMID 15174051]; SLC27A4 (BioGRID) [PMID 27432908, 28675297]; SLC35B1 (IntAct/BioGRID) [PMID 32296183]; SNX4 (IntAct/BioGRID) [PMID 21988832]; SPTLC2 (BioGRID) [PMID 28675297]; TBL2 (BioGRID) [PMID 27432908]; TBX19 (BioGRID) [PMID 33961781]; TERF1 (IntAct/BioGRID) [PMID 21044950]; TMEM201 (IntAct/BioGRID) [PMID 32296183]; TMEM51 (IntAct/BioGRID) [PMID 25416956]; TNS3 (HPRD) [PMID 15174051]; TOMM70 (IntAct/BioGRID) [PMID 27880917]; TREH (HPRD) [PMID 15174051]; TTR (HPRD) [PMID 15174051]; TXNDC2 (HPRD) [PMID 15174051]; TXNDC5 (BioGRID) [PMID 27432908].
PTPN5 interacts with UBC (BioGRID) [PMID 20427654]; UBP1 (BioGRID) [PMID 33961781]; VAPA (BioGRID) [PMID 27432908, 28675297]; VAPB (BioGRID) [PMID 27432908]; VMA21 (BioGRID) [PMID 33961781]; VTI1B (IntAct/BioGRID) [PMID 25416956, 31515488]; ZBTB33 (HPRD) [PMID 15174051]; ZBTB5 (IntAct/BioGRID) [PMID 21988832]; ZNF547 (BioGRID) [PMID 33961781].